Organism: Mus musculus
Source: Alliance of Genome Resources disease annotations
Evidence codes: IEA electronic annotation

Associated genes (1):
- Nup133 (nucleoporin 133): implicated via orthology, IEA based on NUP133 (Hsa)

Disease: Galloway-Mowat syndrome 8
A Galloway-Mowat syndrome characterized by impaired psychomotor development, poor overall growth with microcephaly, and early-onset progressive nephrotic syndrome associated with focal segmental glomerulosclerosis on renal biopsy that has material basis in homozygous mutation in the NUP133 gene on chromosome 1q42.
Identifier: DOID:0061291
Synonyms: GAMOS8
Parent terms: is a autosomal recessive disease; is a Galloway-Mowat syndrome
